# ICD10:D8

Organism: Homo sapiens
Source: DISEASES (Jensen lab), knowledge channel; confidence from 1 to 5

Genes annotated directly (2):
- SAA2 (serum amyloid A2): confidence 3, AmyCo
- SAA1 (serum amyloid A1): confidence 3, AmyCo

Genes annotated directly: confidence 5, MedlinePlus (28):
ABCB7, BTK, CARD11, CD19, CD81, COMT, CR2, DCLRE1C, FOXN1, ICOS, IKZF1, IL21, LIG4, LRBA, MS4A1, NFKB1, NFKB2, PNP, PRKCD, STAT3, TAP1, TAP2, TAPBP, TBX1, TNFRSF13B,
TNFRSF13C, WAS, ZNF341

Genes annotated directly: confidence 5, MedlinePlus | confidence 4, UniProtKB-KW (9):
ADA CIITA IL2RG IL7R RAG1 RAG2 RFX5 RFXANK RFXAP

Genes annotated directly: confidence 4, UniProtKB-KW (8):
- AK2 (adenylate kinase 2)
- BCL11B (BCL11 transcription factor B)
- CD3D (CD3 delta subunit of T-cell receptor complex)
- IKBKB (inhibitor of nuclear factor kappa B kinase subunit beta)
- JAK3 (Janus kinase 3)
- PRKDC (protein kinase, DNA-activated, catalytic subunit)
- PTPRC (protein tyrosine phosphatase receptor type C)
- ZAP70 (zeta chain of T cell receptor associated protein kinase 70)
